channel activator activity
Macaca mulatta, Gene Ontology annotations

Direct interaction with a channel (binding or modification), resulting in its opening. A channel catalyzes energy-independent facilitated diffusion, mediated by passage of a solute through a transmembrane aqueous pore or channel.

Identifier: GO:0099103
Synonyms: channel gating activity
Parent terms: is a channel regulator activity; is a transporter activator activity
Child terms with annotated genes: potassium channel activator activity (8)
Aspect: molecular function
Evidence codes: IEA electronic annotation

Genes annotated directly: enables, IEA (7):
ACTN2, ARFGAP2, CACHD1, FHL1, NHERF1, RANGRF, SMDT1

Further genes annotated to more specific terms (7):
- LRRC52 (leucine rich repeat containing 52)
- LRRC38 (leucine rich repeat containing 38)
- LRRC26 (leucine rich repeat containing 26)
- AKAP9 (A-kinase anchoring protein 9)
- LRRC55 (leucine rich repeat containing 55)
- AKT1 (AKT serine/threonine kinase 1)
- GNB1 (G protein subunit beta 1)
